# negative regulation of immature T cell proliferation in thymus

Organism: Gallus gallus
Source: Gene Ontology annotations
Aspect: biological process
Evidence codes: IEA electronic annotation

Any process that stops, prevents, or reduces the frequency, rate or extent of immature T cell proliferation in the thymus.

Genes annotated directly (3):
- BMP4 (bone morphogenetic protein 4): involved in, IEA
- IHH (indian hedgehog): involved in, IEA
- TMEM131L (transmembrane 131 like): involved in, IEA

Identifier: GO:0033088
Synonyms: negative regulation of thymic T cell proliferation; negative regulation of thymocyte cell proliferation; negative regulation of thymocyte proliferation
Parent terms: is a regulation of immature T cell proliferation in thymus; is a negative regulation of T cell differentiation in thymus; is a negative regulation of immature T cell proliferation
Regulates: negatively regulates immature T cell proliferation in thymus
